GO term: histone modifying activity
Species: Caenorhabditis elegans
Database: Gene Ontology annotations
Description: A catalytic activity that acts on a histone protein. Reversible histone modifications contribute to regulation of gene expression.
Identifier: GO:0140993
Parent terms: is a catalytic activity, acting on a protein
Child terms with annotated genes: histone acetyltransferase activity (16); histone deacetylase activity (13); histone demethylase activity (16); histone kinase activity (18); histone methyltransferase activity (41); histone ubiquitin ligase activity (2); histone deubiquitinase activity (1)
Aspect: molecular function
Evidence codes: IEA electronic annotation

Genes annotated directly (1):
- hda-11 (Histone deacetylase 11): enables, IEA

Further genes annotated to more specific terms (106):
air-2 amx-1 C04G2.10 C06E4.5 C26E6.1 C29F9.5 C29F9.6 C49F5.5 C55C3.8 cbp-1 cbp-2 cbp-3 cdk-1 chk-1 D1053.2 dot-1.1 dot-1.2 dot-1.3 dot-1.4 dot-1.5 dpy-21 F22B7.9 F30F8.10 F43G6.17 F59E12.15
fib-1 hasp-1 hasp-2 hat-1 hda-1 hda-10 hda-2 hda-3 hda-4 hda-5 hda-6 jhdm-1 jmjc-1 jmjd-1.1 jmjd-1.2 jmjd-2 jmjd-3.1 jmjd-3.2 jmjd-3.3 jmjd-5 kin-33 kin-34 lin-59 lsd-1 lsy-12
mes-2 mes-4 met-1 met-2 mig-32 mys-1 mys-2 mys-4 pcaf-1 prmt-1 prmt-5 prmt-7 prmt-9 psr-1 rbr-2 set-1 set-10 set-11 set-12 set-13 set-14 set-15 set-16 set-17 set-18
set-19 set-2 set-20 set-21 set-23 set-25 set-26 set-29 set-30 set-32 set-4 set-6 set-8 set-9 sir-2.1 sir-2.2 sir-2.3 sir-2.4 spat-3 spr-5 taf-1 txt-2 utx-1 VY10G11R.1 Y38A10A.7
Y43D4A.6 Y48B6A.10 Y55F3AM.9 Y73B6A.1 ZK1010.10 ZK177.2
